Set: GRM SKIN
Species: Homo sapiens
Database: Enrichr library Cancer Cell Line Encyclopedia
Set type: genes highly expressed in a cancer cell line relative to other lines
Resource: https://portals.broadinstitute.org/ccle/home

Genes (139):
- ABCA2 (ATP binding cassette subfamily A member 2)
- ABCD1 (ATP binding cassette subfamily D member 1)
- ACSF3 (acyl-CoA synthetase family member 3)
- ADGRE2 (adhesion G protein-coupled receptor E2)
- ADISSP (adipose secreted signaling protein)
- ADRM1 (ADRM1 26S proteasome ubiquitin receptor)
- ANP32CP (acidic nuclear phosphoprotein 32 family member C, pseudogene)
- ANXA10 (annexin A10)
- APCDD1L (APC down-regulated 1 like)
- AQP1 (aquaporin 1 (Colton blood group))
- ARHGAP6 (Rho GTPase activating protein 6)
- ATXN7L2 (ataxin 7 like 2)
- BCORL1 (BCL6 corepressor like 1)
- BHLHE41 (basic helix-loop-helix family member e41)
- CA9 (carbonic anhydrase 9)
- CACNG6 (calcium voltage-gated channel auxiliary subunit gamma 6)
- CACNG8 (calcium voltage-gated channel auxiliary subunit gamma 8)
- CALHM3 (calcium homeostasis modulator 3)
- CAPN15 (calpain 15)
- CD177 (CD177 molecule)
- CENPB (centromere protein B)
- CLCN4 (Cl-/H+ antiporter 4)
- CNOT3 (CCR4-NOT transcription complex subunit 3)
- COL13A1 (collagen type XIII alpha 1 chain)
- CPZ (carboxypeptidase Z)
- CYGB (cytoglobin)
- CYP11A1 (cytochrome P450 family 11 subfamily A member 1)
- DAW1 (dynein assembly factor with WD repeats 1)
- DDX10 (DEAD-box helicase 10)
- DHRS9 (dehydrogenase/reductase 9)
- DIRAS3 (DIRAS family GTPase 3)
- DLX3 (distal-less homeobox 3)
- DMBX1 (diencephalon/mesencephalon homeobox 1)
- DNAJC5 (DnaJ heat shock protein family (Hsp40) member C5)
- DPP9 (dipeptidyl peptidase 9)
- EGR4 (early growth response 4)
- ELK1 (ETS transcription factor ELK1)
- EPHB6 (EPH receptor B6)
- FOXL1 (forkhead box L1)
- FOXL2 (forkhead box L2)
- GATA4 (GATA binding protein 4)
- GGT5 (gamma-glutamyltransferase 5)
- GJA3 (gap junction protein alpha 3)
- GLDN (gliomedin)
- GPR3 (G protein-coupled receptor 3)
- HAPLN1 (hyaluronan and proteoglycan link protein 1)
- HAS2 (hyaluronan synthase 2)
- HIVEP3 (HIVEP zinc finger 3)
- HMGXB3 (HMG-box containing 3)
- HTR7 (5-hydroxytryptamine receptor 7)
- HYAL4 (hyaluronidase 4)
- IGFBP1 (insulin like growth factor binding protein 1)
- IGSF11-AS1 (IGSF11 antisense RNA 1)
- IPPK (inositol-pentakisphosphate 2-kinase)
- IRF2BP1 (interferon regulatory factor 2 binding protein 1)
- JCAD (junctional cadherin 5 associated)
- KDR (kinase insert domain receptor)
- KLC2 (kinesin light chain 2)
- KLHL4 (kelch like family member 4)
- KPNA6 (karyopherin subunit alpha 6)
- LGALS12 (galectin 12)
- LINC00311 (long independently transcribed non-coding RNA 311)
- LINC00313 (long independently transcribed non-coding RNA 313)
- LINC01561 (long independently transcribed non-coding RNA 1561)
- LOC100131434
- LOC100506108
- LOC100506457
- LOC149773
- LOC201651
- MAP2K7 (mitogen-activated protein kinase kinase 7)
- MOCS3 (molybdenum cofactor synthesis 3)
- MUC5AC (mucin 5AC, oligomeric mucus/gel-forming)
- NCDN (neurochondrin)
- NCOR2 (nuclear receptor corepressor 2)
- NCS1 (neuronal calcium sensor 1)
- NDP (norrin cystine knot growth factor NDP)
- NGEF (neuronal guanine nucleotide exchange factor)
- NHERF2 (NHERF family PDZ scaffold protein 2)
- NR0B2 (nuclear receptor subfamily 0 group B member 2)
- NR1H4 (nuclear receptor subfamily 1 group H member 4)
- NR5A2 (nuclear receptor subfamily 5 group A member 2)
- NTSR1 (neurotensin receptor 1)
- OGFR (opioid growth factor receptor)
- PCED1B (PC-esterase domain containing 1B)
- PHF12 (PHD finger protein 12)
- PHOSPHO1 (phosphoethanolamine/phosphocholine phosphatase 1)
- PLAAT5 (phospholipase A and acyltransferase 5)
- PLPP4 (phospholipid phosphatase 4)
- POLR3F (RNA polymerase III subunit F)
- POTEKP (POTE ankyrin domain family member K, pseudogene)
- PPP1R14A (protein phosphatase 1 regulatory inhibitor subunit 14A)
- PRSS1 (serine protease 1)
- PRSS3 (serine protease 3)
- PRSS3P2 (PRSS3 pseudogene 2)
- PSAPL1 (prosaposin like 1)
- PSMB2 (proteasome 20S subunit beta 2)
- RAB11B (RAB11B, member RAS oncogene family)
- RAVER1 (ribonucleoprotein, PTB binding 1)
- RRAD (RRAD, Ras related glycolysis inhibitor and calcium channel regulator)
- S1PR3 (sphingosine-1-phosphate receptor 3)
- SEMA6B (semaphorin 6B)
- SF3B4 (splicing factor 3b subunit 4)
- SHH (sonic hedgehog signaling molecule)
- SIRPB1 (signal regulatory protein beta 1)
- SIX2 (SIX homeobox 2)
- SIX3 (SIX homeobox 3)
- SLC17A9 (solute carrier family 17 member 9)
- SLC1A7 (solute carrier family 1 member 7)
- SLC25A22 (solute carrier family 25 member 22)
- SLC35E4 (solute carrier family 35 member E4)
- SLC6A9 (solute carrier family 6 member 9)
- SLC71A2 (solute carrier family 71 member 2)
- SMIM11 (small integral membrane protein 11)
- SOCS3 (suppressor of cytokine signaling 3)
- SORCS2 (sortilin related VPS10 domain containing receptor 2)
- SPATA2 (spermatogenesis associated 2)
- SRC (SRC proto-oncogene, non-receptor tyrosine kinase)
- STAU1 (staufen double-stranded RNA binding protein 1)
- SUFU (SUFU negative regulator of hedgehog signaling)
- SYN1 (synapsin I)
- TAF4 (TATA-box binding protein associated factor 4)
- TBX15 (T-box transcription factor 15)
- TFAP4 (transcription factor AP-4)
- TNS4 (tensin 4)
- TRMT61A (tRNA methyltransferase 61A)
- TRPA1 (transient receptor potential cation channel subfamily A member 1)
- TSPAN16 (tetraspanin 16)
- UBALD1 (UBA like domain containing 1)
- UBE2O (ubiquitin conjugating enzyme E2 O)
- WDR31 (WD repeat domain 31)
- WNT4 (Wnt family member 4)
- WSCD1 (WSC domain sialate O sulfotransferase 1)
- XAB2 (XPA binding protein 2)
- ZBTB45 (zinc finger and BTB domain containing 45)
- ZC3H18 (zinc finger CCCH-type containing 18)
- ZNF282 (zinc finger protein 282)
- ZNF628 (zinc finger protein 628)
- ZNF777 (zinc finger protein 777)
- ZNF792 (zinc finger protein 792)
